Disease: common variable immunodeficiency 6
Species: Danio rerio
Database: Alliance of Genome Resources disease annotations
Description: A common variable immunodeficiency that has material basis in homozygous mutation in the CD81 gene on chromosome 11p.
Identifier: DOID:0081149
Synonyms: ANTIBODY DEFICIENCY DUE TO CD81 DEFECT; CD81-RELATED CONDITION; CVID6
Parent terms: is a autosomal recessive disease; is a common variable immunodeficiency
Evidence codes: IEA electronic annotation

Associated genes (2):
- cd81a (CD81 molecule a): implicated via orthology, IEA based on CD81 (Hsa)
- cd81b (CD81 molecule b): implicated via orthology, IEA based on CD81 (Hsa)
